# WM3211

Organism: Homo sapiens
Source: Harmonizome dataset DepMap CRISPR Gene Dependency
Set type: cell line
Association: gene-cell line associations by sensitivity of cell line to gene knockdown
Measurement: relative cell proliferation

Acral Melanoma cell line (Cancer Dependency Map)

Genes (532):
FAM20B, NR2F2, SIK2, BTBD8, BNC2, COL24A1, ATG16L1, B4GALT5, VCAM1, GOLPH3, DIPK2A, GBP3, MCOLN2, CLEC16A, FEM1C, TWIST2, ATG5, TSPAN4, GBP1, IZUMO2, GLCE, MGRN1, CERKL, YIPF6, LCN12,
CNN3, PRDX6, ACBD3, B3GALT6, GNAI3, NDST1, HASPIN, AQP1, F2R, EVI5, DEGS1, ABHD14A, MOB3C, EPHX4, TMED9, ITGA5, TGFBR3, TM9SF2, REEP5, ATG12, FUT8, TLCD2, AIFM2, GOLGA2, TBX3,
SLC39A9, DSTYK, CAPS, ARID1B, PALMD, SLIT1, UGCG, STAC, SLC22A4, SNAI2, NFIL3, ZNF281, S100A4, GABARAP, B4GALT7, DBT, RUBCN, ABCD3, TM9SF3, PSTPIP2, GLB1, NAP1L1, C8G, RASAL2, ELK3,
SLC35A2, CHST13, MAGEA4, HS2ST1, ATG4B, MDGA1, ACADS, RC3H1, CLCA2, CD44, ERP29, DIPK1A, TOR3A, LRRC39, RPS6KA5, CLCA4, CCDC92, FERD3L, TMEM132E, GFAP, RGMA, KCTD17, CCDC88C, SEC31A, PLBD1,
TRIO, VEGFA, ACP4, ATOH7, F3, AADACL4, TNK1, PAX2, PLEKHA7, UBAP1L, LRRC8B, SAAL1, CTDSPL, DYNC1LI1, TBC1D12, COG5, TMEM115, MARCHF6, MLLT6, SLC22A9, HOXC11, TNKS, ATG7, LARGE2, ZDHHC24,
ABCA4, TMEM165, EREG, GALE, ABHD5, PRKCD, RHOG, KDM4B, CTAGE1, MED13L, ELOVL1, GOLPH3L, PHC1, MICALL1, FTO, GDF11, GJC1, FBXO3, OSER1, SNX2, UFSP2, PPIP5K2, AGO3, NUDCD2, ITM2C,
RIC8A, L3HYPDH, PTPN9, GSE1, ERP44, PANX2, CARNMT1, FNBP1L, NFKBIB, CAVIN2, TPRX1, SYAP1, PLEKHG2, VASP, LRCH3, FGFR1, NPAS2, KLHL21, PDLIM4, WBP4, EVA1B, NCOR2, QKI, PEX11G, ZSCAN30,
DPF3, RAPGEF1, ZFPL1, B3GAT3, IL17D, APTX, PRDM11, NIF3L1, SUPT20H, PLIN5, LHCGR, ADAMTS15, CSNK1G1, ZNF326, SUPT7L, DRC10, CHRNA5, ADAMTS2, SEC24D, DAPK1, DCP2, PRDM13, RAB3D, OGDHL, LIN37,
SULT4A1, DLG5, LRRC26, NABP2, TECR, RCN3, STK11, PNCK, MAPK8, TMED5, CDC14A, ASB18, OR7G3, GPR88, USF1, IFI35, OR13C5, RABEP2, CCDC159, KMT2A, EXT1, SSUH2, CFAP97D1, TLNRD1, STIMATE,
CYTH2, SAR1A, MAGEA11, ADAMTS14, SLC35B3, PTPN1, BIN1, ABHD3, ATG3, IRS1, PYCARD, ATRN, IFNL3, CCDC85B, GPALPP1, MAVS, BAZ2A, DOT1L, ST14, MEX3B, RMND5A, TMIE, XYLT1, MAP2K7, ST3GAL5,
PRKAR1A, DOCK7, EXTL2, GLIPR2, SIGLEC15, LASP1, GOLGA3, C3, ZFR, NRDC, ZNF580, ZFP92, JUN, APOL6, PHF21A, HECTD3, GBP4, TTLL7, WNK4, DEPP1, TNFSF4, SLC25A48, KDSR, VKORC1L1, PSMF1,
TMEM14A, CRYGC, VPS26B, CTH, KLHL9, GATAD1, IRF2BP2, GABRE, GGNBP2, ITGB1, CACNA1S, UBOX5, ALKAL1, RNF222, CA11, ARPC5, ZNF438, IWS1, ORC2, SAP25, PAGR1, FRS2, SCNN1A, ADCK5, EXTL3,
CCDC6, NRM, MYO19, SHISA7, CREB1, RPH3AL, RANBP9, TEAD1, DHRS13, SIGMAR1, CCDC74A, MARCHF10, PCGF1, C19orf25, SPATC1, EXT2, PHF20L1, MLYCD, KLF12, BEST2, PQBP1, DUSP22, WDFY1, ERGIC3, DGUOK,
ATXN7L3, NPB, TMOD3, CERS2, CHRNG, TYRO3, SAMD4A, PSMB10, MLLT10, RBM27, NRARP, FYRD1, DLX2, DPP3, TADA2B, TPRA1, CYP4V2, KAT2A, TGFB3, IL4I1, FGFR1OP2, RCOR1, DIAPH2, BID, MED23,
SLC35B2, SYT12, ADAM17, HRH4, ARPC1A, FHIP2B, ZNF623, HSPB2, TBC1D13, SFTPA2, ITFG2, MAPRE1, ZNF784, TBKBP1, C22orf42, SRRD, DDX17, VMAC, CNGB1, ROM1, RPS6KA4, HTRA4, MID1IP1, KLHL20, MOV10,
ERCC4, RAB43, ACVR2B, DMXL1, PNPLA6, PPP1R18, CNPY2, FBXO42, QTMAN, IL15, LRP11, RAB2A, C3orf62, ICAM3, LYPLA1, KCTD2, RBFOX2, GPANK1, PSG2, RNASEH2A, TPPP3, CSF2, SAC3D1, DLGAP4, LPAR1,
C11orf16, SLC12A1, MTM1, PCDH17, STT3A, TNR, DNAI3, SHMT1, TBX21, BRCA2, RILPL1, GATAD2B, CMIP, GPRIN2, FAM168B, ACACB, S100A1, SLC10A2, TNFRSF1A, ANKRD65, EFEMP2, PEMT, SLC35C1, ACTC1, ABCB9,
HDGFL2, RWDD3, SLC43A2, IFI27, MT1HL1, VAV1, UBASH3A, ST7L, NPY, GK5, C11orf91, TRPT1, S1PR1, SLC71A1, R3HDML, CYB5D1, NPEPPS, DNPH1, PXN, ELMO2, TINAGL1, ANKRA2, DRGX, SLC35A3, SPRED3,
GSTA4, TRMT2A, PRRG2, PLPPR2, EPAS1, ENPP7, KCNG1, TTC17, LEO1, EPHB6, ZNF292, IVD, RPRML, GNB1, HNRNPF, HERC1, IL17C, RAD23A, FAT4, VSTM4, NR4A3, VPS4A, PPP1R1A, PIK3C2B, PAK4,
PCIF1, KCNG3, CACUL1, UCN, RAPGEF6, TTYH3, ACER1, ACSL3, CROCC, NRIP2, LEFTY1, MEN1, DUSP2, FZR1, JDP2, SYNGAP1, TMEM54, SUCO, GNAI2, RBM33, CFAP52, C2orf69, EGR2, SHCBP1, TAF5L,
PITX1, RNF111, PIANP, SIN3B, SIRT1, ZBTB39, MAGEA6, RNF14, RXFP4, IQCF1, TCHHL1, UBR7, PEBP1, SPTLC2, ZXDC, SPAST, C1QTNF4, KRTAP4-4, SLC22A14, BMERB1, ATRNL1, SNX15, OASL, B3GNT6, ATOSB,
MARK1, MPP3, KCNK1, KCNQ1, UGP2, VRTN, TFCP2L1

Link: https://depmap.org/portal/cell_line/ACH-002508
